Gene set: Basophils
Species: Homo sapiens
Database: Enrichr library PhenGenI Association 2021
Set type: genes mapped to variants associated with a trait
Resource: https://www.ncbi.nlm.nih.gov/gap/phegeni

Genes (199):
ADAMTS7P4, ADGRF1, AKAP13, ALAD, AMPH, ANKRD50, ANO3, ARHGAP18, ARMC10P1, B3GALNT1, BMPR1AP2, BTBD9, BTF3P7, C14orf119, C5orf15, CAPSL, CBLB, CCL1, CDH13, CDH20, CDKN1A, CDKN2A, CEBPA, CEBPE, CLDN14,
CRBN, CRNDE, CUX2P1, DCLRE1B, DLG2, DNAJA1P4, DOT1L, DSEL, ECRG4, EEPD1, EGLN3, EIF2S2P7, ERG, FAT4, FCF1P3, FER, FGD3, FIGN, FLJ16171, FLJ46284, FLRT2, FRK, FRMD6, FTH1P2, GALC,
GAPDHP68, GJA5, GJA8, GMPSP1, GPR45, GRM7, GSDME, HIPK1, HNF1B, HNRNPA1P67, HTR7, ICE2P2, IRX3, ISCA1P2, IWS1, KATNB1, KIDINS220, KIT, KLK11, KRT8P20, LINC00290, LINC00676, LINC00701, LINC01015, LINC01258,
LINC01492, LINC01565, LMCD1-AS1, LOC101927025, LOC101928008, LOC101928387, LOC101928765, LOC102724627, LOC149684, LOC339975, LOC642484, LUZP2, MACC1, MACC1-AS1, MAL2, MAN1A1, MAS1LP2, MATCAP2, MBOAT2, MCAT, MIPOL1, MIR1289-2, MIR17HG, MIR3667HG, MIR4644,
MIR4715, MIR548AZ, MIR95, MN1, MRPS18CP5, MRPS33P2, MRPS9, MSANTD2, MYO16-AS1, MYO7B, MYT1, N4BP2, NAALAD2, NCK2, NDUFA5P5, NEBL, NFASC, NFIA, NMD3, NOS1, NUCKS1, OR11A1, OR2H1, OR2H5P, OR2I1,
OR2V2, OSBPL3, PANDAR, PCMTD2, PDE11A, PDGFRA, PDRG1, PDSS2, PFKP, PGBD4P8, PIP4K2A, PLAAT4, PLB1, PPIAP23, PPM1K, PPP2R2C, PSMB1, PSMD4P1, PTGER3, PWAR1, PYCR2, RABEPK, RARB, RBBP4P2, RNA5SP173,
RNA5SP291, RNA5SP89, RNU6ATAC5P, RPL13AP21, RPL15P22, RPL31P24, RPL31P9, RPL35P8, RPL36AP40, RPL7P61, RPL9P19, RPN1, RPS17P1, RPS26P10, RPS26P51, RPS2P38, RREB1, RSPO2, SBF2, SCAI, SEMA6D, SFTA1P, SIM2, SLC38A1, SLC45A3,
SLC6A6, SLC7A10, SMC2, SMIM21, SORL1, SP140, SP140L, SPTSSA, SQOR, STAT4, TAS1R1, TMEM114, TMEM132E-DT, TMSB4XP5, TNFRSF21, TRV-AAC1-2, TXNL1, UBD, UMAD1, VRK2, VTI1A, YWHAEP7, ZMIZ1, ZNF516
